Organism: Homo sapiens
Source: Harmonizome dataset DisGeNET Gene-Disease Associations
Set type: disease
Association: gene-disease associations curated from genetic association studies
Measurement: genetic association by data aggregation from genome-wide association and other genetic association studies

Genes (19):
PSMD10, MMP12, ACTB, TLR9, HP, RBP4, MYD88, IL27, SERPINA1, GOSR1, TLR2, NOD2, DNALI1, ROS1, GSTO1, GC, FSCN2, BCAP31, TMED5

Gene list: Ehrlichiosis
A primary bacterial infectious disease that results_in infection located_in leukocyte, has_material_basis_in Ehrlichia chaffeensis or Anaplasma phagocytophilum, which are transmitted_by lone start stick and transmitted_by black-legged tick respectively. The infection has_symptom headache, has_symptom muscle aches, has_symptom fatigue and has_symptom rash. (Human Disease Ontology, DOID_10242)
Link: https://www.disgenet.org/browser/0/1/0/C0085399
